Organism: Homo sapiens
Source: ChEA3 tissue library, pancreas
Content: genes co-expressed with the factor in samples of this tissue

Co-expressed genes (300):
RBBP5, ZNF112, TRIM23, PDIK1L, MTNAP1, EPM2A, FBXL17, ZNF770, NMD3, KBTBD7, TADA1, MARCHF7, MIER3, COPS4, MKLN1, SYT14, ZNF845, RAB12, GLRB, ZNF254, LY75-CD302, ZFAND4, BROX, THAP9, LYSMD3,
ZBTB33, PRMT9, ZNRF2, DR1, RRAGB, AQR, SLC22A15, ZBTB41, UMAD1, RADX, LCORL, TDRD6, ARL6, AP1AR, GPATCH11, GRPEL2, ZNF2, CNKSR2, AP4E1, LNP1, DMGDH, ZNF727, PM20D2, KBTBD8, ZNF624,
STXBP5, WDR47, GNPDA2, UBE2W, SBNO1, RP11-463D19.2, ZNF181, NMD3P1, MYNN, C2orf42, CGGBP1, SERAC1, ZSCAN26, METTL14, RCHY1, ELOVL4, PPP1R2, SENP2, ZNF285, USP44, STRBP, KLHL2, DCLRE1A, METTL16, ACAP2,
CCNC, TBC1D19, ZNF876P, ATF2, CFAP53, AGTPBP1, HS3ST3B1, RAB33B, ZNF322, ZZZ3, RAB30, RANBP6, ZNF468, NUDT12, STX17, NAA35, ADNP, CHUK, TAF13, PPP1R3D, RANBP9, TBC1D23, BAG4, THAP5, MPZL3,
KIAA0825, MFAP3, FMR1, ZBTB1, ZNF510, ARFIP1, TSPYL1, RB1, KIF3B, DCUN1D3, WDR36, ZNF14, FAM76A, DPH3, HMG20A, ZNF93, TMEM65, FBXO3, ACTR8, TRAPPC8, RYBP, SYT9, INIP, THNSL1, SCYL3,
ZNF570, IFT70B, ZBTB6, KLHL8, ETV3, SPATA6, KAT14, FAM8A1, SPAST, TTC39C, PDCL, KLHL9, BTRC, LRRC37A15P, CASD1, TMEM167A, INTS14, ATP8A2P2, TMEM170B, GDAP2, NKX3-1, BBS12, RMND5A, EML5, ERCC4,
ARIH1, ERBB4, ETNK1, ZNF143, TMX3, CTD-2561J22.2, RP11-1070B7.3, ZNF257, PPP1CB, TRUB1, MARVELD2, KICS2, CLCN3, GRM8, MIOS, ZNF107, BLTP3B, FAM171B, RP11-175P19.2, CCSAP, TRMT1L, SDE2, DCUN1D4, ROR1, EDA,
HELQ, ZNF484, ATG5, PMS2P5, GZF1, BCDIN3D, HCFC2, NCK1, METTL24, RP11-255H23.2, SOCS4, CRIPT, AGBL3, ZNF836, LLNLF-187D8.1, FZD3, ZDHHC13, ZHX1, QNG1, OSBPL11, RAP1GDS1, ZNF98, RBM18, ZSCAN20, TRIM37,
TOX4, PRIMPOL, CAPN7, PIAS2, ZNF658B, LRP12, CCNDBP1, UQCRB, USP45, ZNF300P1, LIN7C, RP11-349N19.2, SMARCA5, ZNF41, LNPK, PIGN, RP11-118E9.1, FBXW2, CRB1, RNF2, PLRG1, UBR3, TCP11L1, PPIL6, SPOPL,
ATP6V1A, RNASEH2B, ZNF24, TTBK2, PPP2R1B, ZNF718, ZFP92, SDAD1P2, FBXO28, CRNKL1, SLC41A2, METTL9, DMXL1, ADAM22, TYW3, SACM1L, ICE2, SDAD1P1, NAP1L3, FBXO30, KLHL34, GPR180, RPRD1A, EXOC2, ARL14EP,
DYRK3, KLHDC10, RP11-474L11.5, ZNF625, BCL10, FBXL13, ANKRD46, CDC42SE1, SLC25A46, EPS15, SDHCP4, ADRB1, RPL7AP64, CCDC121, AGGF1, FAM234B, SETX, BBS7, ZFP3, ZNF100, NPM1P11, EFR3B, FBXO33, ZNF697, SLC26A4,
ZDHHC2, IL5RA, RP11-309P22.1, MTMR6, ZNF136, PRKAR2A, PSG2, CTD-2538A21.1, MSANTD4, HNRNPCP3, TTC33, RPS3AP5, RP11-472B18.1, TMEM33, RP11-548N1.1, ZNF354C, RP13-383K5.4, GCC1, ZNF418, ZNF304, RPGRIP1, ZNF723, RP11-364M6.1, RPS20P35, RP3-455H14.1

Transcription factor: ZNF420 (zinc finger protein 420)
